Organism: Homo sapiens
Source: GTRD 20.06 (part 3 of 5)
Method: at least one ChIP-seq meta-cluster of the factor in the promoter, -1000 to +100 bp from the transcription start site

Bound genes, continued:
ORMDL1, ENSG00000262097, CUTA, ENSG00000228274, PCNX4-DT, TEC, MRPS7, NRDC, JOSD2, KRTAP4-2, RNASE4, SCAND1, GPR37, PLAT, SURF4, ATG101, CASC11, MAP3K1, ENSG00000249378, CEP170, ENSG00000275801, RNU6-107P, IL11RA, FAM227B, AK4,
CFAP20, TPBG, TGFBR3, ENSG00000226074, ACOT7, ZNF460-AS1, CRAT, NDP, PCDHGC5, AL031432.3, ENSG00000259380, DEDD, MAU2, ORC2, COG7, CCNT1, ENSG00000251131, RP9, RPPH1, CLCA4, ZNF26, C1R, H2AC9P, AC090409.1, UBE2D3,
ODR4, KIAA0586, ENSG00000228015, LRRC4, LOC101927468, ENSG00000269533, BTC, ENSG00000270761, HMG20B, TMCO6, NKAIN4, PPP2R2A, STARD3, TRIOBP, STARD9, AHSA1, KCTD9, CSNK1E, ALDH2, AC068987.2, KPNA6, IL6ST-DT, DPP8, TMC6, ENSG00000260526,
ECE2, PRCD, MADD, WAPL, VEZF1, FOCAD-AS1, PQBP1, ENSG00000256540, TMEM51, PRC1, PPTC7, MIR449C, CDKL2, MICU2, RAD51, ENSG00000271855, AC092807.3, ULBP2, PYURF, TRAJ23, RAD9A, PSCA, TEX14, EIPR1, PYCR2,
ENSG00000266501, CCDC43, RPL19, ZNF48, EMG1-1, SIX4, FZD4-DT, MICB, PPP1R3B, MRPS18A, ITPRIP, MFAP5, IQCK, MCM2, GRPEL2, ZBED11, JMJD1C, CTDSPL2, NUCKS1, FOXJ3, CELSR3, CHIC2, KLHDC10, VIPAS39, ZNF701,
TMEM150A, CIAO3, KREMEN1, DCAKD, AC073657.1, PIP4P1, LOC124904686, AL627443.1, OBSCN-AS1, FAM114A2, GLT8D2, TLNRD1, ENSG00000273025, NLGN1, AL121890.5, INTS3, MIR27A, AL023881.1, LOC102723690, MECOM, RHBDL1, PKIA, TMEM120A, ZYG11A, DDX41,
ANKUB1, AC022509.3, RECQL4, ENSG00000272081, CHM, AC015849.2, ZFYVE19, BUB1, PHLDA3, SLC25A3, LINC02259, ENSG00000214772, ZNF865, EML2-AS1, FADS2, ENSG00000251187, ATP5MF-PTCD1, HJV, ENSG00000256196, MEIG1, HIVEP3, ENSG00000249116, HSD17B14, FBXO30, PDGFRA,
TMEM242, HMGXB3, TDRKH-AS1, FAM120C, VPS13D, FBXL2, ENSG00000214111, RNU6-560P, IKZF4, SLC25A10, GTPBP3, ZFP1, EP300, DTHD1, ENSG00000237945, UNC119, LINC02410, LINC02098, SNX24, DHRS3, NEURL3, SUN3, SCNN1G, RN7SL418P, FAM120AOS,
PDCD1LG2, EID2, RDH10-AS1, RPL26L1-AS1, HMGB3P15, NHS, RNF212, CYSTM1, AP3B1, SLC7A11, HTR5A, EPS8, TNS4, ANKRD2, VPS25, RSPH1, CCNJL, BICRA-AS2, TSPAN19, SLK, ZCWPW2, MAST1, GLCE, LAMP3, AC117383.1,
ENSG00000238221, RN7SL382P, PARP4, ADORA2B, AC091212.1, SPAG1, ENSG00000269054, AF111167.1, TMEM125, CAVIN3, RNU6-409P, KRT15, SNORD16, URM1, BCAS3, PTMA, NMD3, ENSG00000231304, AC026191.1, CTR9, GNAI1, FER, CCHCR1, MIGA2, ANTKMT,
RN7SKP225, ZNF175, ELP1, AP1G1, VPS29, PLEKHA3, ZBTB3, STAG1-DT, TIGD6, BFAR, BRMS1, TMEM156, ZNF335, CCDC184, ORMDL2, STXBP5-AS1, AC104564.3, KDM4A, PRMT5-DT, HAUS8, STMN3, ACAT1, FBXO41, CPA4, MAP3K11,
NUP50-DT, FAM50A, NUDT12, PVT1, ENSG00000231909, ATP5MK, ARL11, AL031710.2, LOC100996437, AL160271.2, AC010336.1, DNAAF3, ANKRD1, DHCR7-DT, ENSG00000264187, NMRK1, ENSG00000255145, NUCB2, KITLG, COL1A1, PHYHD1, PRLR, C2orf69, AC015802.5, GRPEL1,
N4BP2L2, ZNF445, VAT1, LRIG2, ENSG00000227110, NUP188, AC069209.1, SLC9A6, MYL6B-AS1, RALGAPB, RN7SL784P, LIPT1, LOC105373888, FH, AC005625.1, SYCE2, LCLAT1, ACAP2, COIL, AL139246.5, LOC101928893, ALYREF, TRIM33, ATMIN, AC009902.3,
PITX3, SNRPA1, CCNC, MTERF1, ENSG00000120709, ATP1A4, PIGZ, DALRD3, LAMA1, SERTAD2, YAP1-DT, UPK3B, ENSG00000265342, GOLT1B, NRBF2, RN7SL672P, PRPF39-DT, PC, ZNF304, WNT2B, ENTR1, CXCL8, SUSD4, AC024267.6, SIL1,
AFG3L1P, AL603840.1, ELF3, ENSG00000215878, GPR17, AL450306.1, ENSG00000226314, MIR1302-3, DLGAP5, AC245052.1, ENSG00000248050, ENSG00000258044, RPLP0P10, AC004053.1, CAV2-DT, PCLO, ENSG00000283142, SMIM13, UBXN8, B4GAT1-DT, OVOL1, HSPBP1, STOML2, AC134349.1, NPW,
RPLP2, LINC01629, TASP1, AC008280.3, JPH2, HSH2D, HCFC1, TMEM116, KRT17, SQOR, MIR3646, CAMK2D, APH1A, PRKAR2B, ENSG00000235354, LPIN2, ZNF623, MDC1, ICAM4-AS1, PTK7, COPG1, MIR762HG, LOC124900192, TMEM97P1, GMFG,
LYPD1, ICE2, MYO3B-AS1, AC073050.1, C19orf12, TAP1, ZNF334, TXNL1, RAB10, JTBP1, SP3, OVCA2, CENATAC, SLC2A12, RRP12, PGK1, BIRC5, EEF2KMT, RBIS, CES3, USP12, ENSG00000145075, HAUS3, MON2, LURAP1L-AS1,
MED7, TG, ZNF786, CFAP96, CPSF2, NDST2, RASAL2-AS1, SEPTIN2, FBH1, AL592494.2, RPS24, FAM221A, NSD1, IL6, TM9SF3, LINC01844, EGR3, PARVB, FGF1, H2AC8, TSC22D4, AKR1A1, ENSG00000267047, DMGDH, RCC2P8,
BIRC2, C17orf107, TYW3, C3, AC127521.1, NCKIPSD, DNTTIP1, ACOX1, CBR4, KLC1, FKBP9, PLCG1, L2HGDH, KCNG3, SYT8, EPB42, LMO1, TRA2A, AC211476.2, FASTK, ST20, RBM4B, STK16, RNU1-5P, DCAF13,
EXD2, DHRS4-AS1, TMEM106B, DIP2A, TMEM234, RBM22, AL138831.1, NBPF11, AC010654.1, SSU72-AS1, TNNT2, DPH6-DT, TYMS, B3GNT3, MRFAP1, ZKSCAN4, ENSG00000270344, FAM47E, PRIMPOL, ERVW-1, ZNF555, EFR3B, POR, COPS7A, LAMA5-AS1,
NIPA2, ENSG00000272677, ENSG00000228323, CUL7, NLRX1, RASGRP3, SORD2P, SMG8, TBC1D9, PLA2G4C, ENSG00000280828, CFAP65, RPL12, CANX, AHCYL2, SP140L, ELN-AS1, RNF138, STX16-NPEPL1, C11orf52, FSAF1, PCSK4, MTCO1P12, C8orf33, CEP295,
TFAP2E, KLHL18, LINC02643, AL137856.1, MYO10, TIMM50, KIAA0825, ARL6IP5, ENSG00000262633, ENSG00000249494, ROCK1P1, HELLS, FOXRED2, NOL8, KIF13A, ASTE1, ENSG00000234967, RN7SKP85, ACAD9, U2AF1L4, RHPN1, RAPGEF3, SNAI3-AS1, SERPINB9, ENSG00000266527,
GOSR1, AC001226.1, PRKCI, RNU6-237P, ACAP3, PDXDC2P, RN7SKP193, COL6A4P1, DAAM1, SUCLG1, ENSG00000264920, TOR1AIP2, RNU6-1309P, SDHAF2, HEBP1, NIBAN2, WNT7B, TUBGCP3, PNRC1-DT, ENSG00000272562, TTC21B, STYX, SMU1, ZNF860, AP006219.1,
GPR137C, SAAL1, EIF4G3, AC087430.1, SNX32, ANGPT1, DAB1, PPP4R1, RNF144B, RNU6-818P, CCN1, MED21, SEPSECS, SNORA48, MTCYBP23, SPAST, BUB1B, DDX3X, ENSG00000260328, KIF23, B3GLCT, STAG3L3, RAB11B-AS1, ENSG00000255292, TSPAN31,
ENSG00000272172, VPS13A, ZC3H12C, HMGN4, SPTBN2, ZBED6, TCF25, ENSG00000215154, CCDC59, NFS1, SCAF11, XRCC5, AC103591.3, ENSG00000203546, NUS1, ENSG00000254286, METTL25B, COG3, ALG5, PAPOLA, ENSG00000274397, IL23A, ITPK1, DLEU2, DBI,
GFUS, IDH3B, ATP8A1, WRNIP1, ZXDC, DCLRE1A, PPAN, NRBP2, FAM107B, DMPK, NCF2, XKR9, ENSG00000258082, SLC51B, ITGB1, METTL1, ADGRB2, RPGRIP1L, CASP1, TUBGCP2, PSMA6, YTHDF1, AC017048.3, AC080188.1, ENSG00000272662,
TMEM258, ZNF232, ENSG00000260219, GARRE1, GLTP, GFPT1, FBXO46, SYNCRIP, SEC23IP, RNU4-41P, AC139887.1, CCM2, ENSG00000237276, TNIP2, RITA1, DOCK9, POLR1H, ELMOD2, ZNF397, DPPA3P6, PNMA1, RAD51D, LSM14A, THBD, STKLD1,
BROX, ZNF277, AC005082.1, SUOX, RIMOC1, ZEB1-AS1, TAOK3, ALKBH5, KDM7A, ZNF274, RN7SL30P, PTGES3L, SMPD3, MAP3K2, DTD2, FAM86GP, SLC25A19, ENSG00000253543, HSD17B1, SLA, RPS6KA1, ENSG00000224505, AC092675.1, BICD1, GOLGA5,
CEBPA-DT, PLAUR, RBSN, HMGB1P7, INCENP, CFAP119, NNMT, SREK1IP1, PPP4R3B-DT, DMTF1, TPMT, NR1H2, ENSG00000223396, MIA2-AS1, AC016257.1, FGF5, SPACA6, OLFML2B, DIAPH2, ZNF225, EIF3H, VWA5A, ENSG00000272277, NOVA2, PKM,
RTKN, ARL16, RNU6-1300P, STX2, SLC30A6-DT, GRB2, AC005332.4, RHOBTB3, FLG-AS1, EPB41, ARHGAP11A, AC137590.2, MYH10, AC093083.1, C1QTNF3-AMACR, DSEL-AS1, OGDHL, YAP1, ENSG00000181135, ADAR, ADAP1, ZNF843, FCHSD1, CCDC28A, COQ7-DT,
TNIP1, ISCA1, DLGAP1, NDOR1, RN7SL648P, TECPR1, DPH5-DT, LLPH-DT, RPL18, KLF16, TOP6BL, ZSCAN30, TRIM37, NSMCE1-DT, ENSG00000271099, ENSG00000263709, MAP3K9, FAP, ENSG00000213204, DENND1B, TPD52, SLPI, LOC101929408, MAB21L4, CMIP,
LINC00240, MICU3, WNK1, ITFG2-AS1, SIRAL1, CHCHD3, ZC3H12A, BCDIN3D-AS1, STK40, PPM1K, C21orf58, CCDC30, KCTD7, LINC01003, ENSG00000250644, ZDHHC12, SLC25A44, SMIM29, AP4B1, ENSG00000279489, ATP6V0E1, LOC124903629, OSGIN2, CCDC167, ENSG00000145391,
CDKN1C, RNU2-63P, ANGPTL6, ENSG00000276109, CMC1, ARFGAP3, AL118558.3, RAC3, LRRC37A6P, AF129075.2, SMIM26, MTHFR, HYPK, AC100810.3, UBTD1, KLHL28, ARID4B, KLHL6-AS1, COX10-DT, ARIH2, ZNF594-DT, AL139384.2, ENSG00000248458, CIRBP, TASOR2,
ENSG00000253186, KDM5A, SMG5, TTC13, LINC01970, KIF20B, LOC100289479, COX15, RNH1, GTF3C3, NEURL4, ZNF343, DDX39A, ENSG00000250299, ABCA10, AC022034.4, ATP5MJ, ITPR1, ENSG00000260430, EI24, AC011352.1, ANGEL2, ZFPM2, FIRRM, ZNF862,
TSC22D3, EPHA1, YWHAZ, KPNA2P1, SENP5, WASL-DT, DPH7, ENSG00000279836, LRP2, ZNF148, MT-TV, ENSG00000158169, ATIC, RAB11FIP4, PITPNM2, DHRS7B, PSMA7, PABIR1, EP400, KRTCAP3, SETMAR, METTL23, ENSG00000245694, MIR5087, RXRB,
RPA2, ATL2, ENSG00000226965, AC002310.2, ATP6V1E1, EHD4, INSYN2B, AL161756.1, ESRP1, AQP7, ENSG00000275198, PIH1D1, XYLT1, ZWILCH, TTLL5, ENSG00000140650, CSRNP2, MGLL, MIR4458HG, SERPINI1, AC011466.1, CHMP5, ENSG00000250771, TADA3, MT-ND4,
PAXIP1-DT, RPL38, ENSG00000259712, RRAS, LINC01770, MIR133A1HG, AC006305.1, HPS6, EPPK1, ENSG00000170919, AC098828.2, GDAP1, KMT2C, USF2, HAR1B, SNORA14B, AC007834.1, EFS, RANGAP1, ENSG00000244619, KIF2A, ENSG00000271350, ENSG00000271538, TRA2B, PARP9,
LINC01558, ENSG00000244573, STX18-AS1, ENSG00000279048, YKT6, ERCC8, BZW1, TENT5C-DT, NBR2, ZNF487, PRRT3, GBP5, LOC124909376, CGB1, ARRDC1-AS1, PPM1J, PRSS56, LTN1, NAPA, ETS2, FAM187A, RTL6, INGX, CHRM4, SSR4P1,
STRN, CYRIB, NSUN6, CCAR2, ENSG00000279029, SLC35F5, AC096558.2, DDIAS, EIF4A3, ARFGAP2, SP7, LINC02029, SYNJ2BP, ENSG00000264914, ERLEC1, RSRP1, POLN, CCDC169-SOHLH2, AP001160.3, E2F4, ENSG00000204685, ANP32E, RANGRF, RHBDF2, ZBTB25,
ENSG00000182257, IFT22, ZMYND19, PRDX1, CCDC8, SCOC, LGALSL, SERF2, BDH1, ANKRD17-DT, ENSG00000283299, PDE7B-AS1, ATP11A, ENSG00000271536, UPF1, KANSL2, ENSG00000228201, SOX15, LOC124904631, ENSG00000214347, SLC31A1, ZDHHC21, NCBP2AS2, ZNF181, LINC01704,
SOX5-AS1, PCDH7, AC074044.1, MRPL46, SUGP2, DEPDC4, LIF, EFHC1, C1orf216, INPP5B, PNPLA1, ZNF793, LRRC24, LINC02273, OAZ3, RPS13P4, CCDC158, ENSG00000223485, THBS2, LINC01108, UBE2I, ZNF774, DCAF4, SEC13, ENSG00000225807,
GBE1, DHCR7, ATG5, HMMR, PPIH, PMS1, AC120024.1, ENSG00000261215, ENSG00000267110, HOXC4, AMOTL2, COX4I1, NDUFAF5, PGAP4, RBM28, RHOA, LINC03011, TRIM59, LOC124905013, MORN4, PIGO-AS1, EBP, IL10RA, CDK7, NRAV,
AC098850.2, PIMREG, GORAB, BCL2, TRIM29, SRGAP1, WIPF2, SEC11C, INTS7, USP33, XKR6, TMA7B, AC009407.1, TRAF1, ENSG00000248275, CSNK2B, MAP3K3, POLG2, ABHD3, TBC1D32, EPB41L1, YTHDC1, RPUSD2, SYT14, IL31RA,
C1orf21, AC092067.1, CDK8, AL136172.1, ENSG00000267858, RNU7-27P, CYP27B1, TROAP, TMEM109-DT, ABCA13, ZNF112, OVOL2, AC005225.2, DHRS4L2, SREBF2, MTURN, PNPLA8, FANCM, AC009097.4, PPM1D, SYNE2, ACSS2, TOR3A, C11orf65, MRPS22,
MIR320A, LOC105376805, TRMT5, ABHD6, SPPL2B, SEC61B, DOCK10, ENSG00000260274, ZNF506, ANXA1, UPF2, DCUN1D2, CCDC157, DEPDC7, PAK1IP1, FRG1, EPRS1, PITPNC1, FAM110A, ULK3, EXOC1, KIF5B, HDAC11, APLNR, MIR155HG,
LOC388282, AMOTL1, AC096920.1, NUP160, AL358472.4, PTK6, ENSG00000111780, DDX19A-DT, DAGLA, POLR3F, TMEM11-DT, SNRPB, AC083801.2, ZNF514, CCAR1, DESI1, PSKH1, MBNL1-AS1, MIR6782, GSK3B, H1-2, AC068675.1, AC004069.1, PGM2L1, EXOSC1,
NAT14, AL049840.4, PRELID3A, MPDU1-AS1, STRN4, ENSG00000250770, TARS3, RBL2, ABHD12, CYLD, PNN, ENSG00000259498, LPCAT2, EHF, AC018607.1, EIF5B, UHMK1, ADI1, ADRM1, SMG6, RCHY1, LINC03146, NUP43, CAB39L, UBE2F,
LITATS1, CPVL, SLC25A5-AS1, H1-4, ENSG00000257327, ANKRD65, AC099524.1, SARS1, CPLANE2, PSD4, SSPN-AS1, ENSG00000234041, AC007686.2, NFKBIE, MTHFD1L, APOBEC3D, JRK, SMIM14-DT, LINC01227, TUT7, TSKU-AS1, FBXL4, SCGN, PYGB, PLA2G4E-AS1,
TTC8, TADA2A, NICN1, HSP90AA1, DSCAML1, ENSG00000180385, ENSG00000267022, ALS2CL, SNHG5, AL590560.2, CPNE3, ENSG00000270896, PLEKHA1, SPINK13, ADGRF5, CSTB, OXSR1, NUTM2B-AS1, ENSG00000279086, COX7A2L, GRHL3, ENSG00000257649, SLC25A6, SMARCD3, ZNF829,
P2RY2, DCTPP1, TTC23L, MIR128-1, AL365356.3, FBXL9P, AL160408.2, ENSG00000250658, ZNF213-AS1, ZSCAN5A-AS1, ATG3, ZFP90, ENSG00000281162, FZD2, RNA5SP243, TSEN54, ENSG00000205361, RPS29P20, RNF166, ACTL6A, ENO1-AS1, FARP2, ENSG00000235035, MAPT, H2BC11,
CROT, ENSG00000261202, ITFG1, MAN2A1, C1orf210, ZFP82, IFT25, MACROH2A2, IDH2, MEI1, MPLKIP, CLN8, BDH2, ENSG00000253330, SGSM3, DENND2B, KLRG1, ENSG00000273541, EIF4ENIF1, PARL, ABCD4, ZC3H6, WDR47, ZNF365, ACKR2,
MRPL9, NEK8, ZNF571, ENSG00000137843, HARS1, MALSU1, SPRED2, DNAAF1, NUTM2A-AS1, NGRN, ENSG00000249216, CDKL1, CDIPTOSP, USP14, ENSG00000271714, ENSG00000279815, KLHL22, CIART, FBRSL1, XKR4-AS1, SLC38A10, PCBD2, IMPACT, RNU6-928P, ODAD1,
LCE3E, FAM43A, AC022784.3, STAR, LOC124900268, PPRC1, GOLIM4, TTC14, SPATA6, GNL3L, ENSG00000250910, IGLV9-49, MPHOSPH10P1, MAPKAPK3, CSF3R, GPAA1, TAMM41, SNX12, LINC02028, GOLPH3L, UBE2B, KRT6B, LINC02800, APBA1, TBC1D4,
EHD3, UROS, MIOS, CARHSP1-DT, ENSG00000259265, COG4, LINC01091, UGGT1, BECN1, FGF7, ZDHHC7, MFF-DT, FXR1, TRAPPC2L, ARPP19, TMBIM4, ZNF564, DEF8, ETNK2, GCA, IGLVVII-41-1, ENSG00000215447, C1orf174, SLC25A1, RNA5SP323,
TPM3, XBP1, KIF21A, ENSG00000226340, SPRR1B, RMRP, PFDN5, DCTN4, ENSG00000227492, CACNA1D, TLK2, AC074286.1, ZKSCAN5, ENSG00000271784, AKR1C3, ALOXE3, CD151, PRXL2A, WARS2, MCCC2, E4F1, KLHL24, MBLAC2, ENSG00000277142, RPL26,
PMS2P3, ENSG00000268186, DSC3, LINC03070, TEX15, TMOD4, MRRF, CDKL3, ACTMAP, NOX5, LOC101927344, SLC38A12, ARHGEF28, GPR107, PYCR1, ENSG00000213160, CLBA1, AMMECR1L, ZNF624, NDUFS2, H2AJ, LARS1, ZNF581, NDUFAF3, ARRDC3-AS1,
ZNF528-AS1, DECR1, RIBC1, AL645608.2, SLC25A53, NRK, LSM2, ENSG00000242147, ZNF282, ENSG00000259054, BUD13-DT, ENSG00000256826, ATG16L2, IFT20, EPGN, DERA, PIN4, SETD2, ENSG00000228393, TOR1B, LOC107986837, ENSG00000238061, RBM15B, ALDH18A1, ENSG00000228432,
SLC30A5, FBXO11, PKMP3, ATF6B, TYK2, PDE6B, AC009093.6, NDUFB5, TEPSIN, CHD8, MAPKAPK5-AS1, BAK1, NFATC4, SPTSSA, RAPGEF1, C2orf78, KRT16P4, FANK1, CLCN7, PLAG1, TSSK3, SHPK, ARID3B, TFB1M, RPL37,
LACC1, TTR, BRK1, TMEM175, GAMT, HDGFL2, WASL, ENSG00000270084, ETV1, CAVIN2, SRGAP2, PSMD7-DT, RASSF4, ZNF576, OSBPL8, FAM50B, ENSG00000282278, NQO2, METTL21A, SYNJ2, ZNF271P, HOOK2, FBXO27, LBX2, ECM1,
AL353622.2, OTUD4, CLK3, ZNF771, RIF1, UTRN, ENSG00000228175, CMPK1, SVIP, ENSG00000227141, CAND1, MAN2B1, AKR7A2, UVRAG, MRPL19, DPH5, CDK4, PPP3CC, ITGB2, LMX1B-DT, JARID2, ATP7A, LOC107986277, JMJD6, AC078846.1,
AC026401.2, SERP1, ENSG00000259564, PSMA2, TXNL4A, ACMSD, ZNF551, DRC10, SDCBP2-AS1, FOXL1, ARHGAP11B-DT, BAP1, OSBPL9P3, EMC10, TMEM14A, ENSG00000259467, TPCN1, ENSG00000230313, AVL9, RUSC1, MPRIP, AHR, FBXO33, ENSG00000223508, ENSG00000227775,
ARMCX5, COL17A1, ENSG00000225720, TMEM161B, HHAT, ANXA3, ANKRD35, MRPL1, MSH5, SCAMP2, MRPS12, RN7SL525P, DDX11L5, PRO1804, FYCO1, SLC44A4, MAGIX, ZFTA, NANS, RPL22L1, JADE1, RAVER2, LOC107984643, CHAF1B, ADPGK-AS1,
SERBP1, SLC10A7, LIN37, HROB, SPA17, EPS15, AC006449.6, GORAB-AS1, MT-ND1, TP63, MMAB, FLAD1, CRAMP1, MACROD2, CEP97, AC067750.1, ZNF141, SYNGR2, YWHAH, LINC01640, LINC00173, NHP2, NUP98, NUBP1, ALDH3B1,
AQP9, GAPLINC, CCND2-AS1, ENSG00000249085, AGPAT4, CCZ1P1, MBNL2, LOC101926907, MED19, ZNF461, ZNF598, ZNF292, SCRT1, MIR193A, MYCBP, PANK4, ENSG00000250692, EMX2OS, FAM184A, ENSG00000245261, RAB6A, LEO1, RN7SKP11, RN7SL824P, RUFY4,
POLH, ENSG00000279752, PIWIL4, LOC100130612, ASAH2B, IRF2-DT, ENSG00000278013, C6orf52, RPL18AP14, ENSG00000250330, MINPP1, CAMKK2, BCL10, ZKSCAN1, H2AC4, ILF2, ENSG00000254699, CISD2, DARS1-AS1, ZNF652, TKFC, DPY30, PLXNA3, AC099681.2, AL139424.1,
ENSG00000281676, HCG15, CMTM6, CFLAR, TUBB6, PSMD2, SEMA6B, MDH1, ENSG00000254894, ANKRD36C, LINC01619, ERBB2, AC133550.3, IGFL4, SRRM2-AS1, CKAP2L, ENSG00000238287, ENSG00000156273, RNVU1-14, CSTF2T, BTG2-DT, ENSG00000258773, USP32, PPP2CB, ALOX5AP,
ENSG00000236021, ZNF777, CRAT37, BTRC, ENPP2, SIK3, PGCKA1, CDR2-DT, ENSG00000278400, THAP7-AS1, RNF44, ENSG00000258457, COQ6, RNA5SP242, SPIN1, CEBPB-AS1, ENSG00000268858, POLM, ENSG00000272192, RPLP0, AL360268.1, SLC39A1, ENSG00000255121, ENSG00000232065, LOC124900275,
SNORD65, PPP1R14B, TMEM126A, ZNF696, ENSG00000279488, MIR4435-2HG, ENSG00000205622, ENSG00000270008, DHRS13, PSTK, ITPRIPL2, AKAP8, COBLL1, NEK1, ZNF81, LRRC46, NUDT18, ZC3H8, TPRXL, TSTD2, RBM14, BAZ2B, FAAP24, CYP1B1-AS1, WDHD1,
CKB, FTX, GABPB1, CYP4B1, JRKL, CTBP2, SLC38A2, PPP2R1B, NACC1, HSPB6, TNKS2-DT, BRD3, LRRC8D, LNC-LBCS, MAP4K3-DT, SSR4, NOB1, FAM86C1P, KDM1A, ENSG00000236187, H2BC13, AC087749.2, DMAP1, MT-TP, RPS15,
Vault-3, TRMT6, KCTD5, PCK2, HIGD1A, GHET1, CARD19, NDUFA3P2, SPATA4, GNGT2, ZNF318, MIR1284, EXTL3, RABL2B, PDCD11, SMYD5, ENSG00000248587, SOCS2-AS1, FMN1, FUNDC1, RBM33-DT, PDLIM1, ENSG00000277035, PRR11, YWHAQ,
KCNT1, SF3A3, PIGG, AC066613.1, MISFA, ENSG00000197912, GAS2, WASHC2C, ZNF428, TRAF7, ENSG00000232788, HCAR2, AC093512.1, TIMM8B, PRKG2-AS1, YES1, KPNB1-DT, LNCMB1, SLC35F6, ZNF20, AKT2, ENSG00000272834, WDR36, ENSG00000262879, CCDC85B,
TGOLN2, SMC1A, MCUB, AC010336.3, AC096745.2, ENSG00000277188, ENSG00000279879, TNNC2, SYNGR4, AC006483.2, ENSG00000224711, WSB2, ARHGEF2-AS1, YDJC, KIF4A, TFDP2, OXLD1, PPP4C, RNU6-1186P, MAK, AC092687.2, IER3IP1, C19orf47, ZNF8-ERVK3-1, RNU6-1230P,
FLJ38576, KRTAP2-3, DARS1, SRSF5, MAT2B, LNP1, RBM12B, CC2D2A, TERF1, ZMIZ1-AS1, VPS50, COA8, ADCY7, PUM1, SMARCAD1-DT, ZC3H3, HCG20, PRCC, ENSG00000255703, TOMM20, ELF1, LMAN2, ENSG00000242759, TMEM25, STYXL1,
CSRNP1, ACTN4, RFWD3, SYP, MCM3AP, AC062015.1, EIF5, SH3TC2-DT, ENSG00000237126, AC079834.2, AC024361.3, MIR181A2HG, KEAP1, SNORA26, DBR1, CDH23, VCF1, RGS2, CAPN7, ZC3H15, MRPS14, TRUB1, OSBPL10, PEX10, SPARC,
DFFA, AC019254.1, RNY4, YIPF4, ENSG00000228261, ADRA1A, XRRA1, ENSG00000259315, TMEM161B-DT, ENSG00000224415, ENSG00000250801, ASAP2, TP53TG5, MRNIP, GPR158, TMEM14B-DT, DEGS1, MT-ND4L, SAMD14, LHFPL4, FMO4, PRELID2, AC090109.1, C1GALT1C1L, MTCL2,
PRDM1, RORA-AS1, RNA5SP237, H2AZ1, LOC105372988, ENSG00000243680, CLOCK, ELF2, PAQR7, LOC100996660, LAX1, KLHL7, NKILA, GNB2, ENSG00000272921, NT5C3A, GPATCH4, ENSG00000249071, ZNF470-DT, CYP17A1, AC119427.1, ENSG00000250339, SPCS2, CRYBG1, ERGIC1,
SUMO1, PARS2, INVS, CCNT2, LOC100288416, POLR1B, LINC01932, ZNF652-AS1, MPV17, GPR176-DT, SNORD15A, ENSG00000258529, POLR2J2-UPK3BL1, CAMK4, UBE2J1, CFAP298, VPS8, ENSG00000188185, PLA2G12A, GNG7, ENSG00000203321, NFATC3, ENSG00000283515, FGF9, CTDSP2,
AC243585.1, CLK2, ENSG00000267452, ENSG00000257379, SCG2, PLTP, MYCBPAP, AC099314.1, EXOSC7, HNRNPK, AC114803.1, DNAJB4, SMG7-AS1, ZNF888, SLC41A1, PNPLA6, DCDC1, SELENOW, SLC25A32, KICS2, FBXO16, TSHR, NCBP3, PLEKHA4, RASSF1-AS1,
BHLHE40, PCNP, TRPC6P5, ATG13, TOMM40L, PITX1-AS1, PRR7, RAD23B, NPM1, SZT2, PLK3, PTPN21, SRSF10, HSD17B7, EXOSC6, TMEM39B, TMC1, ERBIN, MRPL22, HMG20A, FAM110C, PPP1R3E, FKBP11, AL139412.1, RAB5A,
SRSF4, ZFP36, PHAX, ENSG00000145979, TSPYL4, INTU, LAS1L, GRAMD1C, U47924.2, AAR2, AC015802.4, MNMIP1, ZDHHC4, SLC12A2-DT, NOL10, VPS72, FBXO34, RNA5SP51, ALG3, LRRIQ3, SLC6A6, CLPTM1L, KLC4, AL357033.3, COL27A1,
MCM7, FTCD, B4GALT4, MED31, CA11, ENSG00000204055, RNU6-411P, MSL3P1, ST6GALNAC6, ASAP1, PPP2R3A, P3H1, LRIG3-DT, RNU6-289P, ENSG00000279362, SLC7A5, EIF3J-DT, H2AC20, TEFM, LINC02458, BRPF1, AC116021.1, DDX42, USP37, H2AC15,
FAM162A, POLR2G, ARL5A, SRSF2, PASK, AHSA2P, DDX11-AS1, TFPI2, UQCRH, POFUT2, ACY1, KCTD16, VARS1, SQLE-DT, LOC124906195, NUDT5, GAB1, AL137802.1, SH2D3A, FBXW9, MAD2L1BP, ZSCAN18, HIPK3, TM7SF2, RNF34,
RBBP4, DAG1, BANP, ZNF32, PLPPR1, FBXO3, PIGT, YWHAB, ENSG00000280717, SYNRG, ENSG00000274922, TAS1R3, ENSG00000231261, SLC30A4, P2RY6, ENSG00000204860, GPR89P, GLYATL1-AS1, MICU1, PMM1, RNASEK, CCDC177, DPY19L1, GPATCH3, ENSG00000279925,
ZC3H10, ELOVL7, MTCP1, ENSG00000257896, TMEM79, IFT27, ENSG00000255507, RTN4RL1, SEPTIN5, VAPA, DDOST, AIFM1, MFAP3, RNU6-263P, ATP6AP1, AHCYL1, MIB1, HCN3, DPH2, MYEF2, ENSG00000260357, ISL2, ZNF687-AS1, UBE2G1, AL034374.1,
NAV2, TXLNB, AKAP11, ZNF19, UBC, ZNF268, TIRAP-AS1, ENSG00000258568, MYCBP2, HDHD5-AS1, LOC105379109, ABCB9, LINC02846, TRAF3IP2-AS1, HS3ST1, ZNF136, HADHA, RPL36P1, SPRING1, SNRNP200, ENSG00000263934, KLF5, OSBPL7, WDR38, PROM2,
ATP8B1, IREB2, RNVU1-26, BORA, MAD1L1, RIPOR1, EPOR, FAM21EP, DUSP10, S100A14, IGF2BP2, DTX4, C6orf47, FAM227A, RPL21P18, LRRC59, MTERF3, AL590822.1, ZNF892, SUPT16H, RBM17, POPDC2, ZNF572, KDM8, AURKAIP1,
CCDC13, SACK1E, ALG10, CNTF, BANF1, ENSG00000257433, MTCH2, ENSG00000224311, ENSG00000228043, RNF220, SCAMP1, CLSPN, SULT2B1, GCC2, MTRR, ENSG00000214439, NXT1, DOLK, RFXANK, ENSG00000260350, CCDC88B, SYCE3, SBF2, CRTC2, PUSL1,
MIR3120, PACSIN2, MTIF2, CPM, UBE2D2, PCM1, REXO1, CEP76, FBXL18, PMCH, SLC43A3, MRPL16, GGA3, MTG2, TRBV20OR9-2, AC073314.1, LOC105372424, ENSG00000237831, MIR3678, MAST4, CNPY2, BCAR3, DISC1, PLEKHA8, GBA1,
BRME1, GLTC1, AC009093.4, ENSG00000281010, PARD3, MROH8, IDS, SNORA31B, CYP2R1, HDAC8, VSIG1, TMEM217, ENSG00000272523, STOM, RNF187, LY6G5C, FNTA, GNRHR2, PKP3, ENSG00000272162, PRKCH, ENSG00000226853, ENSG00000257622, IDH1, C19orf48P,
CAMTA2, DCLRE1C, CHRM1-AS1, NOSIP, ENSG00000253865, AC018761.1, GATB, ANKRD37, ANKRD34A, SMURF1, C21orf91, ATXN1L, PVR, ORC1, SRSF11, DAZAP2, PPCS, AL359636.1, DNAJB12, ENSG00000235084, PCDHA13, ENSG00000251079, GSAP, INKA1, ENSG00000256640,
LRIG1, CYB5B, ARHGAP18, MOV10, SLC25A51, ENSG00000257488, ZNF212, ATG2A, MTREX, HSPE1-MOB4, NDUFA9, LAMTOR3, LARP1B, COL13A1, LLGL2, POLD1, RBAK-RBAKDN, ENSG00000260927, NIBAN3, MROH9, ENSG00000225678, DIMT1, SNORA50C, OGT, H2AC10P,
HADHB, AK9, BABAM1, NSUN2, MFN2, DPF1, UBA2, MEPCE, PIK3R1, PRKD2, CHCHD4, GLMP, GASK1B-AS1, TTC9C, TUBD1, PINX1, LINC01012, HOXA3, CNTNAP5-DT, BCL2L12, NAA16, PLEKHG1, MRPS2, SNHG21, CRYZ,
PTTG1, TP53TG1, MBTD1, KIAA0319L, SS18L1, ZNF625, AC007922.1, RTN4, EFCAB8, MTCL1, RPL32P30, IFIH1, LOC102723701, AP000692.2, TENT5C, RIN3, BAZ1A, IVNS1ABP, WDR75, NDUFB11, MCMBP, NDUFS4, ABCB6, CASTOR1, AP2M1,
ENSG00000269307, KAZALD1, SOCS5P5, SCFD1, ENSG00000229585, RNU6-784P, PIK3CB, IFI30, HSPA8P6, RNF170, ENSG00000280050, EPHB1, AARSD1, LSM7, WDR13, DYNLT2, SERINC4, PAN3, FYTTD1, ENSG00000184220, RGS5, LMO4, CTTN, ARHGAP4, AC121338.2,
ZBTB11, MED24, RPS11, DNAH6, ENSG00000279539, LCE3D, UGGT2, AC145285.3, CNKSR3, MTO1, CKS2, TMEM154, RLF, CTU1, HNRNPUL1, ENSG00000267299, ENSG00000234784, TYSND1, ZNF649, ZNF639, ZFYVE16, FCHO1, ENSG00000259685, ENSG00000279322, ENSG00000229473,
ENSG00000229693, CDC42BPB, ZNF426, ENSG00000274855, ADO, ZBTB5, AC009133.2, SNRPC, CSNK1D, GPAT4, ADGRL1-AS1, ENSG00000279691, DPH3, CS, NRAS, RAB40B, EPB41L4A, MAPKAPK5, NUDCD3, AC091820.2, NCS1, FKTN, YOD1, VMP1, ENSG00000279320,
ENSG00000279259, COL1A2, ZNF684, ENSG00000267318, LSG1, LOC124906377, PLAA, LINC02454, LINC01275, USP45, KCNIP3, SGK3, ZCCHC10, TMEM265, SLC30A1, EVC, LSM10, ENSG00000271849, MUL1, ZFP30, THEMIS2, ZNF101, BMP2K, ENSG00000249069, INKA2,
SMDT1, LINC01498, RLIG1, SPDL1, ZNF107, UBA52, LIME1, EFCAB11, NUP107, AC147651.3, CALHM4, NKAP, DDX39B-AS1, PELP1-DT, MASTL, SGTB, NCOA4, PIK3CD-AS2, TACC2, CCDC192, ENSG00000176912, ENSG00000279824, CYB5R2, AC004771.3, MED18,
USF1, PROSER2, RPL7AP60, B3GAT3, INSIG2, IGHVII-30-1, TRBV14, NDUFA11, MIR5695, FKBP2, TCTA, MIR4453HG, FRMD5, SCAF4, RPL26L1, CMC2, ARL17A, AL022724.2, LINC00365, ING4, SCAND3, KBTBD6-DT, SNRNP25, EFNA4-EFNA3, DHX30,
PSMA3-AS1, MEX3C, TFAP2A, SMAD1, DENND3, FRAS1, CSTPP1, GTF2IP4, FKBP7, AL136982.7, HSPA9, ADD3, ENSG00000225236, PTPN11, TAF2, HSF2BP, H4C8, TRIR, PPP1CA, NTAQ1, AC011337.1, APOOL, LOC100652758, CCDC146, CHMP4B,
TRAK1, SNORD43, RPL7L1P8, DENR, DNAH2, SNORD58B, CYB5D1, RNVU1-6, ZSWIM6, ENSG00000272205, TADA2B, RPL23AP77, LOC101927687, TRMT61B, SLC25A27, CT62, PLS3, PLPP5, AC093424.1, C11orf58, LINC02662, PXMP4, TTL, CDK5, SRP68,
PFKFB2, SNRPA, CRYM, DCDC2, BCL7C, PCAT19, ENSG00000251489, ABCA11P, MICAL1, AL031665.2, HIGD1AP13, VWA1, ENSG00000230866, BMS1, CFAP77, ADAMTS17, SLC25A42, RNU5A-1, USP7, LINC01152, ENSG00000239332, STARD6, ANKDD1A, ADNP2, PLCD3,
ZNF10, ENSG00000231711, HECTD2, CENPB, ANKRD11-AS2, SLC29A2, TRIM2, TRMT44, CCDC127, CLDN7, LRRC1, SKIL, CPQ, NIFK-AS1, ANAPC4, PDK2, SLC34A1, TUBA1A, ENSG00000256248, OARD1, NOP56, ERMAP, RARG, SMARCA4, RBM3,
TAF1A, ENSG00000264488, PSMA4, ZNF596, GAB2, SSU72, HS2ST1, SNORD48, TFE3, GNB1L, CHID1, EDEM2, BTAF1, AL161772.1, ARB2A, FDXR, TELO2, BCO2, SIRAL2, BCAR1, MIER1, CSNK2A2, HIST1H3B, DNAAF10, LRRC47,
ANKRD44, ENSG00000251445, TRIB1, SCAND3-AS1, BCL9L, TGFB1I1, FAM185A, ENSG00000269476, LYSMD3, CD2BP2, PIEZO1, MRPS18B, ZNF638, KCTD11, TPGS2, SSB, ZSCAN12, ISLR2, FYN, DNAL1, TMEM167B, SNX1, SELENOM, PPM1A, PACC1,
EDDM13, POMGNT2, TUSC2, INCA1, FAR1, LOC645266, RNU6-268P, ILF3, SPMAP2L, AKAP17A, EDEM1, SPEG, RNU7-71P, ARMCX5-GPRASP2, CACYBP, GMNN, EEFSEC, ELOVL5, ITSN2, FAAP100, ENSG00000227154, FCHSD2, RPS27A, DKFZP434A062, ENSG00000275693,
HELZ, PGP, AHI1-DT, ANKMY1, NDUFA2, RAET1K, ENSG00000263293, SSH2, AP5B1, ANKRD42-DT, GOLGA7, CCR3, CHKB-DT, KLHL21, CNOT1, AC114271.1, CAPRIN1, ENSG00000279040, ENSG00000253535, DTNA, RSAD2, IL21R, RN7SKP114, RAD50, NOP58,
ME1, KBTBD4, COX6A1, GUK1, RFX3, CC2D1B, ENSG00000203804, HSF1, CEBPA, CTCF, TMTC3, PRR3, TTC24, FCHO2, PPFIBP1, C17orf75, MMACHC, FAM111A-DT, SLC24A1, RPL23, ENSG00000238290, SMARCC1, GLUL, ZFP62, USP42,
NAA50P2, KRTAP5-AS1, AL138966.2, CELF1, PSMD14, CNIH4, PIK3R3, TMED5, MYO5B, ENSG00000269968, AP001267.2, SELENOH, MPIG6B, CFB, MIR4487, EIF3B, LCE1B, DHX35, ALDOA, NSFL1C, ZSCAN26, ENSG00000261349, MAP6D1, AC025580.3, PYCARD-AS1,
CTDP1, AC022001.2, AP003500.1, NDUFB6, TGFB3, UBQLN1-AS1, ENSG00000258591, RPL32P27, KPNA7, GPR155, CAMLG, DYSF, PRSS22, FBXO48, MDP1, EIF6, PTDSS1, DDIT3, BNC2, LRCH1, C15orf40, NGEF, MLEC, AHCTF1, MIR548AJ1,
OGA, MIR596, ZNF568, MOCS2, TAF6, CTSD, SAMD9L, STX5, ENSG00000258623, CNST, COX6CP5, CHAC2, UTP23, ITGBL1, AC114489.1, UFM1, TGFBR1, PFDN1, DNAJC9-AS1, DHRS9, AP3M2, TNF, DPYSL2, NPEPPSP1, AC004908.2,
LINC01503, NFKBIL1, HAUS7, ISM1, AP001178.1, TOGARAM2, SLC38A6, CARD6, SCMH1, FADD, CUL4A, LINC01376, CENPO, DCAF12, SERTAD1, ARHGDIB, GBP2, TRPM4, ENSG00000262587, BSG, AC092120.1, ZNF682, ENSG00000124593, GUSB, ZBED8L,
USP22, ZNF574, PTPN6, LINC00706, AC044784.1, AC020659.2, ZNF14, LRRC8A, LOC105371956, ENSG00000254678, MEIOB, IFI16, AIRIM, PIWIL2, TNFRSF10A-DT, ENSG00000250061, AL162591.2, MARS1, PRMT2, ST3GAL4, LINC00161, ITCH, ENSG00000227702, FRRS1, STARD10,
AEBP1, AP001107.5, NUDT16, SIAH1, LAP3, TMEM263, ENSG00000228265, RNU6-925P, IRF1, HSD3B7, SCN2A, KATNBL1, CDC123, LOC101927769, REXO2, ENSG00000227799, ENSG00000237980, RBM14-RBM4, ALPK2, LOC102546299, LOC105375623, USO1, ENSG00000256721, LOXL1-AS1, LINC00960,
ABHD2, CBX4, MCM4, CCNB1, CFAP99, HSCB, DNASE2, RNU6-863P, PAAF1, ATXN2L, UTP18, AC012073.1, ADAP2, CKAP5, CENPS, RABL2A, H2BC21, SS18, TUBA1C, DIS3, AP001412.1, ENSG00000248538, SMAD3, LOC646012, PACRG,
AC118755.2, ABHD17B, PAIP1, AC027237.4, ASS1P1, CRTAP, TMEM117, ARHGEF37, H4C16, LOC105377672, AL136298.1, PNPLA7, RPL10A, TBC1D22B, ENSG00000231991, AC020765.2, TOR4A, SFXN4, DGLUCY, ENSG00000261459, AC254633.1, PNKD, CRB3, ZNF749, AC010463.3,
FUT3, TALDO1, CEBPG, COL11A1, PDZD11, Z93241.1, CD276, WNK4, ENSG00000174840, ODC1, NUDCD1, CFAP46, GREB1L-DT, H2AC11, COQ4, FAM86C2P, FRA10AC1, DENND4C, ENSG00000256004, HOMER3, ZNF474, XRCC1, RNY1P13, SASH1, AC009961.1,
CBX1, ZNF75D, GPR137B, NIPAL2, PKIG, RN7SL564P, CHMP2B, PKP4-AS1, CLEC2B, PCNX3, LCE1E, PMS2CL, PCDHGA11, RCC2, BCHE, CREB3L2, LINC01134, ENSG00000279995, STT3B, NFIC, ARFRP1, TATDN1, LYSMD1, CERS4, RPS10,
PTPRC, CDK6, TMEM62, CDK11B, SYTL3, MIR3913-1, ADGRF4, TOM1, SYNE4, AC083880.1, EIF3K, AC026691.1, GSPT2, BRF1, ENSG00000279235, PRPF3, FKBP3, DYNLL1, GMCL1, PDCD2L, MR1, GALNT3, GOLGA1, TUBGCP5, GINM1

Factor: PRMT1 (protein arginine methyltransferase 1)
